Transcription factor: CEBPA (CCAAT enhancer binding protein alpha) (part 3 of 8)
Species: Homo sapiens
Database: UniBind robust binding sites
Method: ChIP-seq peaks with a well-placed motif match, within 1000 bases of a transcription start site; from most of the collection's experiments

Genes with a site, most supported first, continued:
LRIG2-DT, AC245014.1, GOLPH3L, CTSK, GABPB2, RPS10P6, RORC, ENSG00000287064, LOC124904686, OR6K6, ENSG00000196266, PFDN2, NIT1, NDUFS2, FCRLA, MGST3, MPZL1, MPC2, FASLG, KIAA0040, ARPC5, FTH1P25, SWT1, TRMT1L, GS1-204I12.4,
LINC03121, AC104461.1, MROH3P, PTPN7, ENSG00000289880, H2AC25, H2BC26, LOC124904546, EXOC8, ENSG00000229228, MTR, DESI2, ENSG00000272195, RPL32P23, RBM17, UPF2, ABI1, RNU6-598P, ZNF487, ZFAND4, ENSG00000226200, ARID5B, SIRT1, PSAP, CHCHD1,
ENSG00000288823, ENSG00000280134, ENSG00000280560, LINC01375, HHEX, RBP4, COX15, CUTC, ENSG00000285932, FGFR2, ENSG00000289039, ENSG00000289633, PNPLA2, RPL26P30, EIF4G2, LOC101928053, MRGPRX3, FANCF, WT1-AS, WT1, EXT2, ENSG00000286704, GLYATL2, SLC15A3, ENSG00000289194,
LBHD1, UBXN1, FAM86C2P, CTTN, C2CD3, PPME1, NEU3, MMP8, PDGFD, BACE1-AS, LOC124900316, AP001924.2, RPL34P23, SPA17, ENSG00000176654, RPS20P28, DDX47, HEBP1, AC023790.2, ENSG00000244573, PLEKHA5, RNU4-54P, SINHCAF, ENSG00000276058, LRRK2,
LINC01779, GXYLT1, LOC124900322, AC121338.1, RND1, SMARCD1, LIMA1, TMT1A, SCN8A, DGKA, COXFA4L2, CNOT2, PRANCR, UBE2N, RNU6-808P, LTA4H, PRKAB1, PRKAB1-AS1, ENSG00000280381, MPHOSPH9, SPATA13, AL136439.1, FRY, FAM216B, SIAH3,
ENSG00000287599, NEK3, OR4M1, TRAV2, TRAJ6, DHRS4, PCK2, CHMP4A, ENSG00000254692, CCDC198, ATP6V1D, EIF2S1, RDH12, SMOC1, FLVCR2, DIO2, ENSG00000289137, ENSG00000258620, ZNF839, RN7SL546P, EXOC3L4, EIF5, ENSG00000291313, RNU6-466P, SPINT1-AS1,
RN7SL494P, MAPK6, ENSG00000259709, AQP9, SNORD3P1, DAPK2, ENSG00000259496, LOXL1-AS1, LOC124903574, IDH2, RN7SL346P, ENSG00000259320, ENSG00000260803, HAPSTR1, AC007014.2, AC008731.1, NUPR1, PPP4C, FBRS, AC009088.2, ITGAM, AC026471.4, N4BP1, ENSG00000289119, AC007336.1,
PDP2, DUS2, DDX28, PHLPP2, AC009097.4, AC009087.1, PSMD7, PSMD7-DT, ENSG00000278862, ATMIN, ENSG00000260213, RN7SKP190, C16orf95, C16orf95-DT, ENSG00000260420, RN7SL774P, RNF167, SLC25A11, MIR4521, AC005695.3, LINC02090, ALDH3A2, VTN, SUPT6H, SDF2,
SNORD42B, CPD, CWC25, MIR4727, STAT5A, STAT5B, ETV4, UBTF, AC003102.1, ENSG00000288877, KIF18B, ENSG00000267334, NFE2L1, NFE2L1-DT, RNF126P1, TSPOAP1-AS1, MIR454, VMP1, PTRH2, AMZ2, SLC16A6, ARSG, ABCA6, EXOC7, PGS1,
AC116025.2, MIR4730, TEPSIN, AC132872.1, LINC01970, NARF, NARF-AS2, AP002439.1, AC091588.2, AC023983.1, RNF138, ENSG00000265008, ZNF396, MRO, SERPINB10, AC015819.2, OAZ1, ENSG00000273734, PEAK3, ENSG00000105694, AC020931.1, C19orf38, AC022098.4, ENSG00000290070, AC010618.2,
ENSG00000273654, LINC01224, AC008738.3, MIR6887, ZNF573, ENSG00000267422, PSMC4, CEACAM3, RPS19, SIX5, DHX34, ENSG00000288827, LIN7B, KCNC3, NAPSA, ISOC2, ENSG00000267145, ZNF274, ADAM17, ENSG00000271855, E2F6, VSNL1, ENSG00000234207, EIF2B4, SNX17,
GCKR, FNDC4, VIT, PRKD3, CYP1B1-AS1, AC016995.1, AC017006.1, ENSG00000270569, FANCL, AC007250.1, RAB1A, PCYOX1, SPR, ENSG00000232504, LINC02611, IL1R1, IL33R, WASF1P1, GCC2-AS1, CCDC138, NPHP1, ACTR3, AC110769.2, RN7SL111P, NIFK-AS1,
LOC105373682, NMI, AC079790.1, PSMD14-DT, PHOSPHO2, CFAP210, ENSG00000213160, ATP5MC3, LNPK, CALCRL, NBEAL1, ENSG00000233143, AP5S1, AL356414.1, PRND, LINC00654, ENSG00000279164, SERINC3, ENSG00000277967, B4GALT5, SPATA2, LINC01270, PSMA7, LINC01667, ENSG00000275945,
AP000432.1, AP000477.2, JAM2, LINC00189, KRTAP19-3, URB1, ENSG00000256073, ENSG00000274225, KRTAP12-3, HIRA, GUSBP11, ENSG00000290440, MIF, GRK3, GRK3-AS1, HPS4, RHBDD3, EWSR1, TUG1, ANKRD54, GTPBP1, TTLL1, ENSG00000224856, LOC730668, RAD18,
VHL, LOC102723663, RPL32, ENSG00000279465, ENSG00000232375, RHOA, TCTA, ENSG00000290318, RRP9, ENSG00000272762, UQCC5, ITIH4, LINC00994, TMEM183AP5, ENSG00000184220, ENSG00000243974, IFT57, SLC9C1, SPICE1, ENSG00000285943, COX17, ENSG00000288667, CCDC14, DAGARR, CPNE4,
TOPBP1, ENSG00000291042, NCK1-DT, AC018450.1, RNU6-720P, LOC101928105, P2RY1, AC104472.1, SMC4, MECOM, MIR7977, HTR3E, ENSG00000197099, SNORD2, ENSG00000271483, SDHAP2, MYL5, CTBP1, CTBP1-DT, PI4K2B, SLC34A2, AC092436.3, WDR19, N4BP2, ENSG00000205794,
ENSG00000250906, COMMD5P1, ENSG00000251111, UBA6, RUFY3, ANKRD17, AC093677.2, G3BP2, SDAD1, FRAS1, LOC101928893, SEC31A, THAP9, THAP9-AS1, COPS4, PLAC8, HPSE, NKX6-1, SPP1, PYURF, PIGY, HERC3, TBCK, AIMP1, AC139718.2,
ENSG00000260526, ZGRF1, MAD2L1, PLK4, GALNT7-DT, RNU2-34P, ENSG00000251619, LINC01262, ICE1, ICE1-DT, LIFR-AS1, ENSG00000286656, ENSG00000289206, AGGF1, LINC01455, ATG10, AC026782.1, DMXL1, TNFAIP8, SNCAIP-AS3, LINC02201, ENSG00000250602, ENSG00000120709, ARHGAP26, SPINK7,
GALNT10, ENSG00000251018, CDHR2, MAPK9, MAPK9-DT, ERVFRD-1, CDKAL1, LINC00240, ENSG00000287966, C6orf136, C6orf47, HMGA1, ENSG00000288879, MIR3925, RRP36, ENSG00000203362, CDC5L, GCLC, ENSG00000217488, AKIRIN2, CCDC162P, RNY3P11, CD164, AL359711.2, AMD1,
TPD52L1, KIAA0408, MAP7, ENSG00000257065, FABP12P1, ENSG00000220848, AL078581.2, RAET1E, LINC02538, AL109924.4, LOC107986777, HOXA11, HOXA11-AS, ENSG00000273961, ENSG00000276496, ENSG00000278334, INHBA-AS1, LOC100421386, ZNF680, ENSG00000235243, ABCB4, PRKRIP1, DNAJB9, THAP5, FOXP2,
TSPAN33, ENSG00000223436, ENSG00000242703, AGK, AGK-DT, ENSG00000244292, ENSG00000290670, TRBV8-1, TRBV12-4, ZNF775-AS1, TNKS, ATP6V1B2, ADAMDEC1, AC107373.3, LETM2, ENSG00000289104, ENSG00000253186, OSR2, ATP6V1C1, AP003550.1, EMC2, LOC105375713, ENSG00000253111, EFR3A, ENSG00000289405,
PLPP6, PDCD1LG2, GLDC, LINC02851, BNC2-AS1, TRBV25OR9-2, ENSG00000289159, RPS10P3, AL807757.2, ERP44, INVS, DNAJC25, DNAJC25-GNG10, ORM2, GGTA1, SLC27A4, FIBCD1, LOC105376314, C9orf163, ENSG00000213590, ARSF, GPM6B, CLTRN, ENSG00000285602, AL807740.1,
PDK3, ZNF81, KANTR, AL591212.1, CENPI, SLC25A43, NKAP, ENSG00000237331, OR4W1P, PRR32, MAP7D3, MIR505, DNASE1L1, TAFAZZIN, IKBKG, ENSG00000232155, MTCO3P12, MTATP8P1, MTATP6P1, ATAD3B, GNB1, UTS2, HSPB7, ENSG00000186301, CROCCP2,
EPHB2, ZNF436, ZNF436-AS1, PITHD1, WASF2, XKR8, AL512288.1, AZIN2, TFAP2E-AS1, MIR4255, RSPO1, UTP11, RNA5SP44, MACF1, RLF, CTPS1, ENSG00000287587, RPL9P12, YIPF1, DIO1, ENSG00000236646, PIGK, ENSG00000289212, NEXN, NEXN-AS1,
AP4B1, AC239800.2, RNVU1-7, ENSG00000274020, ENSG00000280649, ENSG00000285062, ENSG00000206828, ANXA9, MINDY1, FLG-AS1, INTS3, MNDA, RNA5SP60, LY9, CD244, MYOCOS, ENSG00000270084, APOBEC4, LINC01353, ZC3H11A, ZBED6, EIF2D, ENSG00000283518, ENSG00000231529, BROX,
AIDA, AC099066.1, LOC100421842, TAF5L, KCNK1, ENSG00000289305, AL160408.5, AL590483.2, ZNF670, ENSG00000224014, RNA5SP82, ENSG00000289597, AL357833.1, MEIG1, PTER, VIM, RNA5SP303, ENSG00000285737, SVIL, LOC105376478, ENSG00000289898, NCOA4, ZWINT, LOC124902546, RPL21P92,
ENSG00000279359, IFIT2, BTAF1, CEP55, RAB11AP1, BLNK, ZDHHC16, EXOSC1, MORN4, RNU2-59P, BORCS7, ENSG00000270316, AL358790.1, RPEL1, GSTO2, ENSG00000234569, RN7SL846P, IFITM3, AC137894.3, LIN7C, BDNF-AS, CSTPP1, SPI1, ENSG00000290402, RPS4XP13,
LOC100420019, MS4A14, SLC22A9, RTN3, OTUB1, CDCA5, ZFPL1, CAPN1, CAPN1-AS1, ENSG00000278217, LTBP3, RCE1, TBC1D10C, FCHSD2, P2RY6, RNA5SP344, TSKU, AP003119.3, PIWIL4, YAP1, RPL21P96, ATM, AP003049.2, MCAM, USP2,
HSPA8, OR8G2P, KCNJ1, PRMT8, CRACR2A, ENSG00000289105, ENSG00000285238, ENSG00000284697, TM7SF3, PTHLH, FLJ13224, ENSG00000256159, SLC38A4-AS1, AMIGO2, AC004241.3, ENSG00000258104, TAMALIN, OS9, RPL7P39, CAND1, ENSG00000257839, RN7SKP172, ENSG00000139323, GALNT4, ENSG00000270344,
ENSG00000258125, AC073655.1, ENSG00000258846, APAF1, IKBIP, RNA5SP369, TXNRD1, ENSG00000257221, DAO, IFT81, TCTN1, ATXN2, ATXN2-AS, ENSG00000258359, TRAFD1, MED13L, MIR4472-2, RPL21P1, SBNO1-AS1, ENSG00000273167, AL390071.1, NHLRC3, AL139801.1, RN7SL700P, RNY4P9,
ENSG00000233672, ENSG00000285323, LINC01038, ENSG00000233211, GRTP1, OR4Q3, TRDJ2, AJUBA, ENSG00000289757, NUBPL, ENSG00000257155, RNU6-8, PPP2R3C, PRORP, ENSG00000258790, RPS29, NEMF, RN7SL3, PYGL, TMX1, RTRAF, FBXO34, FBXO34-AS1, RNU6-398P, SNAPC1,
WDR89, LOC105370532, AL133313.1, SLC10A1, ACOT2, EIF2B2, ENSG00000242951, DIO2-AS1, FOXN3-AS1, AL512791.1, VRK1, CYP46A1, ANKRD9, MARK3, AL132712.1, TEDC1, IGHV3-57, ENSG00000290326, NIPA1, GOLGA6L2, SNRPN, AQR, THBS1, ENSG00000279537, OIP5-AS1,
ENSG00000259595, MAPK6-DT, LINC03065, ENSG00000259370, RNU5A-1, LOC124903523, ENSG00000261606, SCAMP2, ST20, TLNRD1, ENSG00000277782, WHAMM, MCTP2, SELENOS, HBZP1, AL023881.1, RHOT2, ECI1, RNPS1, ENSG00000260778, ENSG00000261612, CARHSP1, CARHSP1-DT, BFAR, KIAA2013P1,
AC009152.6, TMC5, UMOD, AQP8, AC012645.2, CD2BP2, ENSG00000260219, PRSS8, RUSF1, RUSF1-DT, ABCC11, LONP2, SYNAGE, FTO, KIFC3, SLC38A7, ENSG00000280214, PSKH1, AC020978.3, PLA2G15, GLG1, ZNRF1, CDH13-AS2, KCNG4, PIEZO1,
TIMM22, CLUH, HASPIN, CXCL16, ENSG00000280254, SHBG, FLCN, ENSG00000264187, MYO15A, USP22, MAP2K3, RPL9P30, ENSG00000280069, LOC101927369, AC243571.2, DDX52, LASP1, ENSG00000279775, KRTAP2-4, KRT35, VAT1, HROB, ENSG00000267634, HEXIM2, ENSG00000224505,
ENSG00000291018, AC018521.2, H1-9P, AKAP1, MIR4736, ENSG00000265313, BRIP1, AC005332.5, AC005332.1, MIR4524B, MIR4524A, TRIM80P, ENSG00000265342, ACOX1, TEN1, TEN1-CDK3, UBALD2, SNORD1B, CBX8, RPTOR, ENSG00000289764, OXLD1, MILIP, MIR6787, GNAL,
ENSG00000266955, CABYR, MIR3975, ELAC1, ENSG00000267699, MEX3C, MIER2, ENSG00000267530, LOC101928450, UQCR11, ENSG00000267059, GTF2F1, ENSG00000214347, SAXO5, MCOLN1, ZNF441, PRDX2, STX10, ENSG00000269095, IFI30, TMEM147, TMEM147-AS1, ZNF566, ZNF566-AS1, SARS2,
MRPS12, FBXO27, EGLN2, ZNF155, ENSG00000252200, SNRPD2, PRRG2, NOSIP, JOSD2, ETFB, MIR7975, DNAAF3, LOC124904795, ZSCAN5A, ZSCAN5A-AS1, ZNF805, ZNF749, ZNF211, ZNF324B, AC017076.1, ID2-AS1, ENSG00000230154, PUM2, ENSG00000270654, ENSG00000224220,
ENSG00000217718, SUPT7L, NLRC4, LTBP1, EPAS1, PNPT1, ENSG00000229805, ENSG00000226756, PPIAP64, NFU1, LINC01816, CCT7, CD8A, ENSG00000287362, MRPS5, IL1R2, TSLIG2, ENSG00000272994, GCC2, ENSG00000227992, RNU6-395P, MAP3K19, CYTIP, ENSG00000237617, LINC01305,
RNU6-1290P, AC010680.2, RPL27AP3, ORMDL1, NEMP2, NEMP2-DT, PGAP1, CREB1, PIKFYVE, ENSG00000229754, CNPPD1, RETREG2, ENSG00000290093, SNORD20, AL117335.1, SNX5, AL121583.1, BPIFB4, ZHX3, HNF4A-AS1, RIPOR3-AS1, ENSG00000124097, NRIP1, TMPRSS15, HSF2BP,
RRP1B, PCNT, HDHD5, ENSG00000260924, ENSG00000289481, CRKL, ZNF280A, IGLV3-10, TPST2, ENSG00000230051, THOC5, PES1, APOL3, MIR658, POLR2F, C22orf23, CBY1, FAM227A, TEF, NDUFA6-DT, POLDIP3, TTC38, FANCD2, ENSG00000291078, LINC01267,
AC144521.1, POLE4P1, CNOT10, CTDSPL, ENSG00000290076, XYLB, TRAK1, ABHD5, CCR3, ENSG00000227398, NME6, CELSR3, ENSG00000228350, IP6K2, GNAT1, GNAI2, ENSG00000235058, TLR9, ITIH1, RPP14, HTD2, AC012557.2, PSMD6, UQCRHP4, AC108752.1,
ENSG00000244157, RNU4-62P, RN7SL172P, SLC49A4, SLC12A8, SEC61A1, ACAD9, NUDT16-DT, NUDT16, UBA5, NPHP3-AS1, NPHP3, NPHP3-ACAD11, ENSG00000214289, GK5, DIPK2A, RNA5SP144, CP, ENSG00000240216, AC084036.1, SSR3, TIPARP, RN7SKP46, RSRC1, RTP4,
RNF168, MIR4797, SPON2, TACC3, TMEM129, TBC1D14, C1QTNF7, C1QTNF7-AS1, ZBED11, ENSG00000288606, FGFBP2, CHIC2, PAICS, RNU6-784P, AC009570.1, ANKRD17-DT, LINC02499, PPBPP1, PPEF2, ANTXR2, PPM1K, PPM1K-DT, EIF4E, ENSG00000252136, ENSG00000249264,
ZNF969P, ENSG00000251312, ENSG00000250500, ENSG00000260404, ARLN, LOC124900775, TBC1D9-AS1, PRSS48, FBXW7, MIR4453HG, MIR4453, NAF1, AC084724.1, SPATA4, MIR3945, ENSG00000250645, ENSG00000250703, RAI14, ENSG00000248587, MIR3650, GAPT, MAST4, ENC1, ENSG00000249157, ENSG00000254310,
SEMA6A, CEP120, PPP2CA, MIR3661, ENSG00000272772, JADE2, PITX1-AS1, ENSG00000164616, LECT2, SRA1, RPL36P11, CD14, HARS2, HARS1, ENSG00000249881, CIR1P1, MRPL22, CYFIP2, RNU2-48P, ENSG00000288615, ENSG00000280139, RN7SL684P, RNF130, ENSG00000278965, ENSG00000289842,
FAM50B, EEF1E1, LOC105374910, ENSG00000265818, MAK, RNF144B, MRS2, RIPOR2, LOC105374981, H4C5, H2BC8, H2AC8, RNU6-471P, H4C11, MRPS18B, PPP1R10, MDC1-AS1, HCG27, AL662844.4, UQCRHP1, SNORD52, HLA-DQB1, PFDN6, WDR46, MIR6834,
ILRUN-AS1, MAPK14, RNU1-88P, TREML4, UBR2, RN7SL580P, ENSG00000289276, ENSG00000289911, LMBRD1, SMAP1, TMEM30A-DT, IRAK1BP1, LAP3P1, TBX18, LOC100421093, ENSG00000220131, MAP3K7, HACE1, ENSG00000271099, ENSG00000284999, RPS24P12, SOBP, HDAC2, PKIB, TRMT11,
ENSG00000226149, SNORA33, ENSG00000220412, AL138733.2, OSTCP1, CCR6, UNC93A, AP5Z1, RNF216-IT1, THSD7A, IL6, NUP42, OSBPL3, ENSG00000224322, FKBP9, ENSG00000231916, TRGV9, C7orf25, MRPS17, VKORC1L1, RN7SL625P, ENSG00000225969, ENSG00000277072, ENSG00000289346, ENSG00000290833,
TMEM120A, CCDC146, ENSG00000214439, ENSG00000291121, APTR, ENSG00000105793, ENSG00000280440, VPS50, NFE4, NAMPT, MIR592, LEP, SSMEM1, TRBV12-5, TRBV15, ENSG00000183122, ZNF212, UBE3C, ENSG00000254104, CSGALNACT1-AS1, INTS10, AC044893.2, ENSG00000254687, PDE7A, ENSG00000272192,
AC111149.2, ZFHX4, TPD52, ENSG00000289242, LINC02906, PLEKHF2, POLR2K, MTCO2P4, ENSG00000288945, ANGPT1, EBAG9, EBAG9UORF, EXT1, ENSG00000253819, SQLE, SQLE-DT, LRATD2, LOC124902026, MIR7848, SLC52A2, RNU6-1073P, ENSG00000232946, RPL7P33, IFNA14, RUSC2,
LOC124902157, PABIR1, ENSG00000278382, FAM120AOS, ENSG00000226825, PTGR1, INIP, STRBP, MIR199B, MIR3154, NUP188, DOLK, ENSG00000197582, VEGFD, BMX, BCLAF3, TASL, DYNLT3, ENSG00000289127, ENSG00000220125, ENSG00000230706, DIAPH2-AS1, DOCK11, RPL39, LAMP2,
OR5BH1P, MBNL3, ZNF75D, IDS, DUSP9, FAM3A, RAB39B, ATAD3A, MORN1, RER1, ENSG00000238290, ENSG00000229716, KIF1B, RNU5E-1, AL021155.5, FAM76A, PTAFR, RCC1, SNHG3, ENSG00000232768, AL354919.2, KPNA6, ENSG00000236065, ENSG00000239670, PABPC4,
SNORA55, ZMPSTE24, ENSG00000259943, ZNF684, GTF2F2P2, ENSG00000286640, EIF2B3, ENSG00000281112, TSPAN1, ECHDC2, TCEANC2, TMEM59, MIR4781, ENSG00000271200, AC105271.1, DNAJB4, AC103591.3, DNASE2B, BTBD8, EVI5, DR1, ENSG00000223745, UBE2WP1, PRPF38B, ENSG00000290126,
MOV10, RSBN1, AL137856.1, LOC124904669, SEC22B, RNVU1-3, ENSG00000274265, ENSG00000289614, SF3B4, SNORA58B, ENSG00000225082, TMEM79, SMG5, FCER1G, APOA2, ENSG00000289273, ENSG00000272205, ADCY10, C1orf105, ENSG00000232750, TOR3A, TOR1AIP1, AL353708.3, ENSG00000230124, GLRX2,
ASPM, ENSG00000290125, CHIT1, LOC105371689, PPP2R5A, LYPLAL1, LYPLAL1-DT, MTARC2, MTARC1, ENSG00000286231, CNIH4, WDR26, LOC102723834, PARP1, ENSG00000230005, RNA5S12, NTPCR, COA6, COA6-AS1, MIR1537, LGALS8-AS1, ZNF670-ZNF695, ENSG00000242147, LOC105376387, ORMDL1P1,
PLXDC2, LOC124902388, ARMC3, ENSG00000241621, AL590068.1, ZNF25, ZNF25-DT, ZNF33A, ENSG00000290887, ENSG00000290535, AL353801.1, SGMS1, CTNNA3, SLC25A16, AL359844.1, OIT3, MRPS16, ENSG00000227540, ANXA7, RN7SL284P, ANXA11, MAT1A, RGR, MINPP1, HELLS,
ALDH18A1, NANOGP6, HPS6, ARL3, SFXN2, ENSG00000166272, MIR4482, ENSG00000228261, ADD3-AS1, MXI1, FANK1, STK32C, CHID1, ENSG00000229671, ART1, RRM1, SYT9-AS1, IPO7, ENSG00000255040, TSG101, ENSG00000289499, SPTY2D1, GAS2, EIF3M, CD59,
ENSG00000284969, ENSG00000289526, FJX1, LRRC4C, RN7SKP287, ENSG00000280010, CYB561A3, MIR1908, PLAAT5, RN7SL596P, NAA40, FERMT3, CDC42EP2, PCNX3, FOSL1, BANF1, EIF1AD, B4GAT1-DT, LOC124900311, SMIM38, AP007216.2, ANAPC15, FOLR3, ENSG00000285693, AP001972.2,
B3GNT6, TMEM126A, PICALM, TMEM135, MED17, HEPHL1, CASP1P2, FDX1, C11orf52, NNMT, DPAGT1, ENSG00000233541, ENSG00000229386, HYLS1, ENSG00000255188, ENSG00000255155, ENSG00000254842, RAD52, AC004672.2, ENSG00000203648, LINC02371, C1S, CLEC6A, CLEC4D, ENSG00000246115,
LINC00612, A2M-AS1, TMEM52B, MAGOHB, IQSEC3P2, BORCS5, LOH12CR2, GSG1, AC007655.2, PTPRO, ENSG00000255760, DNM1L, PCED1B, TUBA1B, ENSG00000258017, AC139768.1, NFE2, PTGES3, INHBC, LRIG3-DT, AC108721.1, AC078789.1, TBK1, AC135279.4, GNS,
ENSG00000198923, AC011611.2, TMTC2, AC091214.1, TMEM263-DT, ALKBH2, MIR3657, ENSG00000257359, TBX3-AS1, ENSG00000286586, VPS33A, ENSG00000256861, VPS37B, ENSG00000255933, LINC00540, SACS-AS1, ENSG00000289617, SLC25A15, LCP1, RNU2-6P, UGGT2, AL163541.1, ING1, AL356740.3, AL442125.1,
ENSG00000238344, RNASE6, LOC100419912, TRAV30, TRDV2, ENSG00000270618, CPNE6, SDR39U1, ENSG00000258744, NKX2-1, ENSG00000257520, MIR4503, LRR1, NIN, NAA30, ENSG00000289626, ENSG00000289180, DCAF5, AC007686.3, ENSG00000284959, GPR65, ENSG00000258752, GPR68, NDUFB1, GON7,
AL160313.2, WARS1, WDR25, ENSG00000289278, KNSTRN, CTDSPL2, ENSG00000259418, AC012653.2, PLEKHO2, ENSG00000249240, AC103691.1, MTFMT, DENND4A, MIR631, PTPN9, IMP3, CTSH, ZFAND6, RNU6-380P, IL16, ENSG00000176700, ENSG00000259375, MIR5009, AP3S2, FES,
ENSG00000289066, AC108457.1, MEF2A, ALDH1A3-AS1, ENSG00000289271, MIR3178, AC025283.2, NDE1, MARF1, MIR484, ABCA15P, PLK1, HIRIP3, INO80E, AC018558.3, AC009090.1, ENSG00000260828, MMP15, ENSG00000260186, LOC105371296, ENSG00000262691, CTCF, LOC100505942, ENKD1, C16orf86,
RNA5SP429, LOC100420066, ENSG00000260290, AC009075.1, HCCAT5, TMEM170A, MAF, OSGIN1, ENSG00000261471, GSE1, AC018695.8, SLC22A31, ENSG00000262445, ENSG00000263219, ARRB2, C17orf107, DERL2, MIS12, MED31, C17orf100, ASGR1, ELP5, CTDNEP1, PLSCR3, CHRNB1,
DHRS7B, SPAG5, ENSG00000227543, MYO18A, RPS17P3, RN7SL138P, AC007923.1, AC015911.2, ACACA, RARA-AS1, RAB5C, ENSG00000267261, ENSG00000267658, MPP2, TMEM101, ACBD4, GOSR2, ENSG00000261886, ENSG00000262633, EFCAB13, ENSG00000278963, ENSG00000263096, AC015813.1, MTMR4, ENSG00000289147,
RNU6-450P, HEATR6, ENSG00000280852, BCAS3, MED13, PRR29-AS1, ENSG00000291117, ENSG00000272400, AC011120.1, ENSG00000266501, GPRC5C, AC015802.1, LOC122455342, ENSG00000267168, AC068594.1, TK1, AFMID, CEP295NL, AC100788.1, AC087741.2, SLC26A11, SGSH, AC127496.5, HEXD, NDC80,
METTL4, ENSG00000263682, AP001109.1, AP005137.2, PRELID3A, AC091043.1, ENSG00000212051, GAREM1, LOC112268208, MAPRE2, INO80C, ENSG00000267140, ENSG00000289891, SLC39A6, ENSG00000288917, SYT4, SLC14A2, ACAA2, SCARNA17, ENSG00000252139, ENSG00000267322, MALT1, MALT1-AS1, LMAN1, ZCCHC2,
RPS2P6, HSBP1L1, AC004449.1, AC004528.1, ZNF57, AC119403.1, FZR1, TBXA2R, TICAM1, ENSG00000289543, AC008734.1, SMARCA4, ANGPTL8, PALM3, AP1M1, AC020911.3, AC008737.3, USHBP1, UNC13A, GDF15, TSSK6, NDUFA13, ENSG00000258674, ZNF101, AC092329.4,
ENSG00000290058, LINC02965, HAUS5, HAUS5-DT, RBM42, PROSER3, CAPNS1, SIRT2, NFKBIB, ZNF780B, MIR6088, OPA3, RN7SL836P, MIR3190, BICRA, BICRA-AS2, RN7SL708P, MED25, AC008655.1, SPIB, SIGLEC5, FPR2, MBOAT7, TSEN34, ZSCAN22,
LOC105372480, RPL23AP79, TRAPPC12, ENSG00000225642, ENSG00000230952, LDAH, AC010872.2, CENPO, PTRHD1, DTNB, CIB4, LOC105374378, MRPL33, HNRNPLL, OXER1, LINC01820, ENSG00000239332, TTC7A, MSH2, ACTR2, LINC03050, TPRKB, MOB1A, MAT2A, EIF2AK3-DT,
SNRNP200, TMEM131, MITD1, MRPL30, ENSG00000230690, RANBP2, POLR1B, SLC35F5, INSIG2, CFAP221, CLASP1, BIN1, SFT2D3, ENSG00000290902, DARS1, ZEB2-AS1, ENSG00000275372, ENSG00000228236, FAP, TTC21B, SPC25, HAT1, SP9, WIPF1, ENSG00000237380,
AC093911.1, PMS1, AC006460.2, SPATS2L, CASP10, ENSG00000289698, ENSG00000231124, ENSG00000270915, NRP2, MIR2355, ENSG00000223725, ZFAND2B, DOCK10, CCL20, LINC01107, ENSG00000234279, AL034548.1, PSMF1, TMEM230, ENSG00000215589, CRLS1, AL136460.1, PYGB, TP53INP2, MMP24OS,
ENSG00000290934, FER1L4, CPNE1, RBM12, PHF20, TTI1, RPRD1B, ENSG00000277611, ENSG00000226243, AL008726.1, SLC35H1, KRT18P4, ENSG00000280220, PCK1, DNAJC5, LTN1, AP000265.1, ENSG00000237945, ENSG00000223741, RNU6-696P, ENSG00000230481, TUBA8, ENSG00000284630, YPEL1, ENSG00000275361,
ENSG00000231392, GGT5, GGT1, ENSG00000276675, Z93930.2, AC004542.1, AC004542.2, SFI1, EIF3D, ENSG00000291015, RPL3, SNORD43, XPNPEP3, PHF5A, ENSG00000235159, ENSG00000289044, RABL2B, CPNE9, CCDC174, ENSG00000228956, ENSG00000271943, ENSG00000283563, KLHL25P1, LOC124900559, CMTM6,
OXSR1, RPSA, LOC105377043, ZNF852, RTP3, SPMIP3P1, ENSG00000289043, P4HTM, LOC124909376, NDUFAF3, MIR425, MIR191, DALRD3, U73169.1, PCBP4, SNORD19, ENSG00000252787, ENSG00000280904, RFT1, RNU2-10P, PROS1, TBC1D23, AC129803.1, TRMT10C, MYH15,
CIP2A, DZIP3, CD96, ABHD10, STXBP5L, GATA2, ENSG00000244300, H1-8, PIK3R4, TF, RNU6-1174P, SLC9A9, CPA3, AC093001.2, RNF13, PFN2, EIF2A, GPR171, GMPS, MYNN, ENSG00000240429, AC125613.1, EIF4G1, AC092941.2, CPN2,
UVSSA, LINC02171, GRPEL1, LAP3, LCORL, ENSG00000231160, RBM47, NSUN7, SLC30A9, LNX1-AS1, KDR, AASDH, ENSG00000269921, PPAT, REST, UGT2B7, LOC642474, UGT2A3P7, SULT1E1, SCARB2, FAM47E, GPRIN3, MMRN1, PDLIM5, AC019131.1,
DAPP1, NDST3, ENSG00000291201, QRFPR, PPIAP76, TECRP2, ENSG00000248491, HSPA4L, MFSD8, ABHD18, ELMOD2, SMARCA5, ANAPC10, ABCE1, ENSG00000285713, ENSG00000240992, LINC02507, FGG, MSMO1, DDX60L, LOC105377557, ING2-DT, ENSG00000286256, SORBS2, TENT4A,
WDR70, CARD6, ENSG00000250711, ENSG00000287367, HTR1A, SREK1IP1, CWC27, ENSG00000251648, TNPO1, IQGAP2, HMGB1P35, LOC124901013, AC026726.1, ARRDC3-AS1, NR2F1, ENSG00000273957, SLCO6A1, ENSG00000250472, DTWD2, ENSG00000249494, MIR4633, ENSG00000234758, MEIKIN, PITX1, TGFBI,
STING1, ENSG00000250692, PCDHA11, TAF7, ENSG00000288095, DIAPH1, PCDH1, C5orf46, CLMAT3, SPARC, MED7, ENSG00000248222, ENSG00000279752, MIR378E, AC091393.2, DBN1, ENSG00000230438, ECI2, AL136309.4, CDYL, FARS2, LYRM4, ENSG00000216360, SNAPC5P1, LOC105374901,
ENSG00000219993, ENSG00000217746, GCNT2P1, TMEM14B, TMEM14B-DT, ENSG00000272162, AL445430.2, LOC101928253, HIVEP1, AL008729.2, ENSG00000286316, NUP153, ENSG00000272269, SOX4, ENSG00000289368, KAAG1, H4C12, HLA-K, HLA-A, POLR1H, POLR1HASP, ENSG00000278773, TRIM39, TAPBP, ENSG00000271362,
RPS10, RPS10-NUDT3, SRPK1, ENSG00000218986, CIMIP3, GUCA1ANB-GUCA1A, MIR6780B, CD2AP, GCM1, ELOVL5, AL034374.1, DST, COL19A1, RPL26P20, TSTD3P, SLC18B1, ABRACL, ENSG00000237494, ENSG00000289850, AL023806.4, ENSG00000289045, ENSG00000285991, ENSG00000216621, RMND1, LOC100421330,
ENSG00000233044, LPAL2, RNU6-153P, COX19, PSMG3, MIR4655, IQCE, PFDN4P1, AC073316.2, FBXL18, ACTB, COXFA4, AC007029.1, ETV1, ANKMY2, BZW2, AC006482.1, HIBADH, LSM5, TRGV4, HECW1-IT1, TNS3, CHCHD2, AC068533.3, RABGEF1,
SBDS, POR, MIR4651, ENSG00000235090, RNU6-863P, CCDC146-AS1, TMEM60, SEMA3C, ENSG00000213530, CYP51A1, CYP51A1-AS1, RNU6-10P, HEPACAM2, BET1, ARPC1A, ENSG00000284292, LOC105375421, ENSG00000224448, LOC105375423, SERPINE1, CUX1, POLR2J3-UPK3BL2, POLR2J3, SRPK2, PIK3CG,
PRRT4, ENSG00000228700, ENSG00000289600, DENND11, TRBV5-5, NOM1, ESYT2, AC069185.1, FGL1, ENSG00000245281, NUDT18, BIN3, TNFRSF10B, TNFRSF10B-AS1, ENSG00000287185, MIR6876, PPP2R2A, MIR3148, AC090820.2, TUBBP1, PPIAP84, AC068672.1, MAK16, AF279873.3, RAB11FIP1,
AC087518.1, AC064807.4, TCEA1, ENSG00000253821, BHLHE22-AS1, AC084082.1, LACTB2-AS1, MIR2052, ENSG00000261618, ENSG00000276418, ZFAND1, CA1, ENSG00000253549, RPL34P18, ENSG00000202360, LOC101060000, SYBU, RN7SKP155, ENSG00000253196, MAPK15, OPLAH, CATSPERQ, ENSG00000271698, ZNF517, LOC124902108,
RCL1, ENSG00000291185, RNU6-246P, HACD4, GARIN3P1, APTX, RNA5SP282, UNC13B, AL133410.2, HRCT1, ZBTB5, AL513165.1, PCSK5, LOC101927450, LNCARSR, CTSL, LINC02843, BX470209.2, ZNF169, AOPEP, AL157936.1, AL354861.3, COL15A1, ENSG00000270412, RPS15AP27,
ELP1, ABITRAM, CDK5RAP2, LHX6, ZBTB43, LCN2, AL136141.1, ASS1, LOC124900284, SURF4, AL807752.5, TMEM203, NDOR1, EHMT1, ENSG00000235211, EIF1AX, ACOT9, DDX3X, ENSG00000270069, ZNF674-AS1, ZNF674, CFP, LOC101060199, KDM5C, UBQLN2,
GJB1, PRPS1, SOWAHD, LOC107985694, TMEM255A, MIR503, ENSG00000223749, MIR424, ENSG00000225400, AL683813.1, ENSG00000291054, MTM1, VMA21, AF274853.1, RPS4Y1, AC006040.1, AC010737.1, UTY, ENSG00000234620, SSU72, SSU72-AS1, MIB2, AL031848.2, RNU6-304P, SLC2A7,
MFN2, AL096840.2, CFAP107, AL031293.1, AGMAT, RPS16P1, SDHB, PADI4, RNU4-28P, ENSG00000226664, AL139254.3, ECE1, RNU6-1208P, AUNIP, AL033528.2, STMN1, MIR1976, TENT5B, AL020997.5, AL357500.1, SNRNP40, TINAGL1, ENSG00000229167, PEF1, ENSG00000235790,
AC114488.3, ENSG00000278997, AL513327.1, SMIM12, THRAP3, GNL2, AIRIM, RPL21P20, NFYC, ENSG00000228776, AC098484.2, MUTYH, AL391844.1, OSBPL9, ZFYVE9, ENSG00000264834, PODN, PARS2, ENSG00000260971, ENSG00000235782, AL513166.1, CRYZ, TYW3, MIGA1, RNA5SP21,
RPF1, PKN2-AS1, RN7SL692P, F3, ENSG00000288736, VCAM1, SLC30A7, LOC101928334, HENMT1, AL160171.1, SORT1, AL355816.2, LINC02884, RNU7-70P, ENSG00000270719, ENSG00000233586, AC246785.3, POLR3GL, ANKRD34A, ACP6, AC241644.3, RNU1-155P, RNVU1-27, SEMA6C, ENSG00000289288,
SLC39A1, CREB3L4, EFNA1, TRIM46, KRTCAP2, RIT1, LMNA, SEMA4A, TSACC, CCT3, GPATCH4, AL590666.3, METTL25B, ISG20L2, PRCC, ETV3, FCRL1, ITLN1, TADA1, GPA33, AL031275.1, PRRC2C, SLC9C2, SERPINC1, RABGAP1L-AS1,
AL390856.1, RNASEL, DHX9, ENSG00000287808, ENSG00000290066, CFHR4, F13B, CSRP1, IPO9-AS1, BTG2, PIK3C2B, IL20, FCMR, CD46, AL360091.3, HLX, SRP9, ENSG00000213032, FAM89A, AL122008.1, AL160408.2, ENSG00000289377, B3GALNT2, ENSG00000235674, LOC105373223
